phosphatidylserine flippase activity
Xenopus laevis, Gene Ontology annotations

Catalysis of the movement of phosphatidylserine from the exoplasmic to the cytosolic leaflet of a membrane, using energy from the hydrolysis of ATP.

Identifier: GO:0140346
Synonyms: phosphatidylserine flippase activity (exoplasmic to cytosolic leaflet)
Parent terms: is a aminophospholipid flippase activity; is a glycerophospholipid flippase activity
Aspect: molecular function
Evidence codes: IEA electronic annotation

Genes annotated directly (2):
- atp8a1.L (ATPase, aminophospholipid transporter (APLT), class I, type 8A, member 1 L homeolog): enables, IEA
- atp8a1.S (ATPase, aminophospholipid transporter (APLT), class I, type 8A, member 1 S homeolog): enables, IEA
